miRNA transport
Canis lupus familiaris, Gene Ontology annotations

The directed movement of microRNA (miRNA) into, out of or within a cell, or between cells, or within a multicellular organism by means of some agent such as a transporter or pore.

Identifier: GO:1990428
Synonyms: microRNA transport
Parent terms: is a RNA transport
Aspect: biological process
Evidence codes: IEA electronic annotation

Genes annotated directly (2):
- HNRNPA2B1 (heterogeneous nuclear ribonucleoprotein A2/B1): involved in, IEA
- TGFBR2 (transforming growth factor beta receptor 2): involved in, IEA
